Organism: Homo sapiens
Source: Human Phenotype Ontology gene annotations

Genes with this phenotype in their diseases (1):
- KIT (KIT proto-oncogene, receptor tyrosine kinase): piebaldism (OMIM:172800)

Phenotype: Absent pigmentation of the ventral chest
Lack of skin pigmentation (coloring) of the anterior chest.
Identifier: HP:0007542
Parent terms: is a Absent pigmentation of chest
